NCS1 (Homo sapiens): relations recorded in MSigDB transcription factor motif sets

NCS1 has its expression controlled by BACH2; EGR1; EGR2; EGR3; ELF2; JUN; MAZ.